# essential tremor

Organism: Homo sapiens
Source: Alliance of Genome Resources disease annotations
Evidence codes: IAGP association of genotype and phenotype; IEA electronic annotation

A movement disorder that causes involuntary tremors, especially in the hands. It occurs alone without other neurological signs and symptoms.

Associated genes (5):
- DRD3 (dopamine receptor D3): implicated via orthology, IEA based on Drd3 (Rno) | implicated, IAGP PMID:16650084
- HCN1 (hyperpolarization activated cyclic nucleotide gated potassium channel 1): implicated via orthology, IEA based on Hcn1 (Rno)
- ASPA (aspartoacylase): implicated via orthology, IEA based on Aspa (Rno)
- HNMT (histamine N-methyltransferase): implicated, IAGP PMID:18543121
- KCNN2 (potassium calcium-activated channel subfamily N member 2): implicated via orthology, IEA based on Kcnn2 (Rno)

Shown not to apply (2):
- HNMT : not implicated, IAGP PMID:19773194
- MAPT (microtubule associated protein tau): not implicated, IAGP PMID:22911817

Further genes annotated to more specific terms (3):
FUS NOTCH2NLC TENM4

Identifier: DOID:4990
Synonyms: benign essential tremor; benign essential tremors; essential tremors; familial tremor; familial tremors; hereditary essential tremor
Parent terms: is a Tremor
Child terms with annotated genes: essential tremor 6 (1); essential tremor 1 (1); essential tremor 4 (1); essential tremor 5 (1)
